Organism: Homo sapiens
Source: Enrichr library GTEx Aging Signatures 2021
Set type: genes differentially expressed between older and younger samples
Resource: https://gtexportal.org/

Up-regulated or higher (250):
KARS1P2, PCDHA13, GSC, MROH2B, SNRPCP16, ADAMTS16-DT, MORN5, LINC01167, ANXA13, MIR663AHG, BCHE, KIAA1755, CCDC144A, SLC30A3, WT1, MMP10, NUP93-DT, LINC02356, SERPINI2, SUPT20HL2, ATE1OSP, TTLL2, PNLIPRP1, FAM133A, PLCE1-AS1,
CRB1, SPACA6-AS1, TKTL1, LRRC74A, PCDHA3, HSFX1, TBC1D3P5, GSTT3P, SNORA11, ASS1P10, PLN, LINC00906, ASS1P13, LOC102724594, MYOD1, LINC00466, NPC1L1, LOC100506688, OR2A20P, LINC00517, ENPP7P2, NOX4, TDRD12, RPL5P29, MRPL23-AS1,
LOC105375431, CELA2A, CYP11B1, TYRP1, ECRG4, KCNMB2, CA3, HTR3C, WT1-AS, ABCC6P1, CAPZA3, PLA2G1B, MGARP, TARID, COL11A1, LEFTY2, PGM5P3-AS1, LBP, LINC00629, SLN, KLF2P2, LOC105375166, RSPO2, LINC00398, PTCHD4,
SUPT20HL1, IGDCC3, OR5BT1P, FAT3, LVRN, TRIM54, LRRIQ4, OR52B6, MTND4P26, KU-MEL-3, EDIL3, ANGPTL5, PLCXD3, CNTFR-AS1, PLPPR3, DCAF12L1, FGL1, PNMA8A, ZNF385B, FRMPD3, IRS4, CLEC4M, LMF1-AS1, ALX1, C4A,
GLYATL1, C8orf34, GP2, RPL36AP54, PRR30, POU3F3, CUX2, AMY2A, CLPS, LOC101926892, TRIM71, PURPL, RPS14P1, CTRB2, REG1A, VSX1, RIMS4, ADGRG4, KCNJ3, SLC2A14, BNIP3P30, RTL3, REG3G, FRRS1L, LHX9,
AMHR2, C16orf89, DPY19L2P4, CELA3B, ZIC2, VN1R85P, FAM225B, RPL4P3, REG1B, CPB1, CHGA, CIMIP6, EMX2, SLC24A2, BCAP31P1, MYCBP2-AS2, KLHL33, PERCC1, GATA4, NTS, OPCML, SLITRK3, GPR88, CDH10, FOXG1,
ERI3-IT1, USP32P1, PRSS1, MAGEE2, PRSS2, KLHL4, TEX15, CCL11, CTRB1, LCE2C, MAG, LINC01563, PCDHA2, ANKRD30B, ABCC6P2, SFRP5, MMP1, LINC00942, WTAPP1, LOC107986032, MRGPRE, INS, FRMD6-AS2, C7, PLEKHS1,
LINC02473, HTR2C, FEZF1-AS1, CELA3A, CCL19, LINC02899, SORCS3, PCK1, HEMGN, CPA1, FOXL2NB, FRMD1, CSP2, MAP3K15, ADRA1A, LOC642484, NFIA-AS2, PNLIP, PNLIPRP2, LINC01902, MARCOL, SLC6A12-AS1, PCDH11X, NOL4, DLK1,
BMPR1B, DCT, STAC2, NKX3-2, PAPPA2, PF4V1, TRDN, LOC101927533, POPDC3, PTPRVP, SOX9-AS1, PTH, MYPN, LGI2, CPA2, SYCN, FAM225A, MSH4, HOXC6, GOLGA8T, MIMT1, ADAMTS19, LINC01291, LOC100506281, ROCK1P1,
SLC9A7P1, TSSC2, AADACP1, AGTR2, CXCR5, TBC1D3F, NOS2P3, TEX11, CTNNA3, KLHL32, LINC01168, LOC339260, TCEAL6, HSD3B2, TMT1B, SLITRK5, SCUBE1, SIK1, KCNA1, EMX2OS, KCNJ16, NAT2, VWC2, NRK, HNF4G

Down-regulated or lower (250):
ABCA12, ABTB3, ACP3, ADGRF1, ADGRF4, ALDH3B2, ALOX12B, ALOX15B, ALOXE3, AMH, ANKRD22, AP1M2, APOBEC3A, AQP3, ARGLU1-DT, ARHGAP40, ATP6V0A4, B3GAT1-DT, BICDL1, BICDL2, BRINP1, C19orf33, C1orf116, C1orf210, C9orf163,
CBLC, CD177, CDH1, CKMT1A, CKMT1B, CLCA4, CLDN4, CLDN7, CLIC3, CLSPN, CNFN, CRCT1, CREG2, CWH43, CYP2F1, CYP4F22, CYP4F35P, CYSRT1, DCDC2, DHRS9, DKK1, E2F2, EIF4A2P3, EPGN, ESRP1,
ESRP2, EVPL, FABP5, FER1L6, FGFBP1, FOSL1, FOXN1, FOXQ1, FUT3, FUT5, GALR2, GBP6, GCNT3, GDA, GGT6, GIRGL, GJB2, GJB3, GJB5, GJB6, GJB7, GPR15LG, GPR87, GRHL1, GRHL3,
GUCY1B2, H2AC16, H2BC14, H2BC7, HES2, HOXC12, HRK, IGFL1, IL12A-AS1, IL17A, IL1A, IL1B, IL1R2, IL1RN, IL36A, INAVA, IQANK1, IRX4, IVL, KDF1, KLK10, KLK12, KLK13, KLK4, KLK5,
KLK6, KLK7, KLK8, KLK9, KPNA7, KRT13, KRT14, KRT16, KRT16P3, KRT17, KRT2, KRT24, KRT42P, KRT5, KRT7, KRT75, KRT78, KRT80, KRT81, KRTAP5-8, KRTDAP, LAD1, LAMP3, LCE3A, LCE3D,
LCE3E, LGALS7, LGALS7B, LGALS9C, LINC00102, LINC00707, LINC01224, LINC01269, LINC01559, LINC01806, LINC01886, LINC02072, LINC02273, LINC02303, LINC02313, LINC02323, LINC02487, LINC03040, LIPM, LIX1, LPAR3, LY6D, MAB21L4, MACC1, MAL2,
MAP3K9-DT, MCM10, MGC15885, MT1H, MTFR2, MUC22, MYBL2, NECTIN4, NKX2-3, NLRP2, NMU, NOTUM, NT5DC4, OR5P3, OTOP2, OTOP3, OVOL1, PADI3, PCSK9, PKP3, PLA2G3, PLA2G4D, PLA2G4E, PLA2G4F, PLAAT2,
PLEK2, PRL, PRLHR, PRR15L, PRR9, PRSS22, PRSS27, PRSS3, PSCA, PSG4, RAB25, RAET1L, RDH12, RNF222, RNF223, RNU4ATAC, RPL18AP12, RPL27P11, RPL37P6, RPP38-DT, S100A14, S100A2, S100A7, S100P, SACK1C,
SACK1H, SBSN, SCHLAP1, SCNN1A, SDC1, SDR16C5, SERINC2, SERPINB13, SERPINB2, SERPINB5, SFN, SGPP2, SH2D1B, SHH, SLC5A1, SLC7A11, SLC9A4, SMARCE1P1, SMKR1, SMPDL3B, SOWAHB, SPACA4, SPRR1A, SPRR2B, SPRR2D,
SPRR2E, SPRR2F, SRD5A2, SULT2B1, TACSTD2, TGM1, TGM3, TJP3, TMEM184A, TMEM45B, TMEM63C, TMPRSS11E, TMPRSS2, TNS4, TP53TG3D, TRIM29, TTC9-DT, U2AF1, UCA1, UNC5B-AS1, UPK1A, UPK1B, VGLL1, YAP1P1, ZNF750

Gene set: GTEx Vagina 20-29 vs 40-49
